regulation of exocytosis
Homo sapiens, Harmonizome dataset GO Biological Process Annotations 2015

Any process that modulates the frequency, rate or extent of exocytosis. (Gene Ontology, GO_0017157)

Link: http://amigo.geneontology.org/amigo/term/GO:0017157
Set type: biological process

Genes (162):
TRIM9, RAB37, FES, SYT5, C2CD4A, ZP4, FOXF1, SDC1, ZP2, RPH3A, DOC2A, RAB21, SYT7, TC2N, RAP1A, PLA2G6, IL13, NCS1, VPS4B, ABR, SDC4, STX1B, SEPTIN5, VPS4A, RAB3C,
SYT2, RAPGEF4, RAB3A, SNX6, SYT6, CACNA1G, CRHR1, SYT17, GLRA1, PKDREJ, VAMP3, RAB40AL, PDCD6IP, AP1G1, RIMS3, SYTL5, PFN2, CADPS2, RAB8A, SYTL1, RAB27B, HMOX1, RIMS4, SYT1, MS4A2,
SCAMP5, UNC13D, RAB10, SYT12, NOTCH1, FGR, CHMP6, RAB27A, LRRK2, CHMP2A, RAB26, SYT9, SYT13, SYN1, RAP1B, ADORA3, CDK5R2, RAB8B, PCLO, RAB5A, FGA, CLTRN, RAB12, HGS, STX4,
SPINK13, CRISP1, ADRA2A, CPLX1, SNCA, CACNA1A, C2CD4B, FGG, RAB40A, RAB3B, FERRY3, STXBP5L, RAB3D, RALB, GAB2, HAP1, PLB1, RAB15, STXBP3, VAMP2, NSF, RAB2B, PDPK1, RAB9A, SERPINA10,
RABGEF1, RAB40B, TSG101, NLGN1, FCER1A, RAB7A, TRPV6, CACNA1H, ADORA2B, RPH3AL, RALA, STXBP5, PLCB1, SYT11, RASEF, CDK5, BRAF, B4GALT1, FGB, STX1A, NAPA, DOC2B, SDCBP, REST, FER,
ZP3, SYTL3, CPLX2, RAB40C, SNF8, SYT14, SYT10, STXBP1, SYK, SYT8, SYT4, STXBP6, CCR2, SYTL2, SYT3, LAMP1, CPLANE2, CD300A, LYN, UNC13B, BCR, FCER1G, VAMP8, STXBP2, SYTL4,
F2RL1, RAB33B, ATP6AP1, STAM, LGI3, SPINK1, GRIK5, SNX4, SYT16, RIMS2, IL1RAPL1, VAMP7
